# exocytic vesicle

Organism: Rattus norvegicus
Source: Gene Ontology annotations
Aspect: cellular component
Further genes annotated only to more specific terms: 312
Evidence codes: IBA biological aspect of ancestor; IDA direct assay; IEA electronic annotation; ISO sequence orthology; ISS sequence or structural similarity

A transport vesicle that mediates transport from an intracellular compartment to the plasma membrane, and fuses with the plasma membrane to release various cargo molecules, such as proteins or hormones, by exocytosis.

Genes annotated directly (13):
- Unc13d (unc-13 homolog D): is active in, IBA | located in, ISO
- Akap7 (A-kinase anchoring protein 7): located in, IDA PMID:15037626
- Dpysl3 (dihydropyrimidinase-like 3): located in, IDA PMID:12684468
- Syt4 (synaptotagmin 4): is active in, IBA | located in, IDA PMID:10217258
- Igf1 (insulin-like growth factor 1): located in, ISS; ISO
- Sytl2 (synaptotagmin-like 2): is active in, IBA | located in, ISO
- Aqp2 (aquaporin 2): located in, IDA PMID:15037626
- Myh9 (myosin, heavy chain 9): located in, ISS; ISO
- Myh10 (myosin heavy chain 10): located in, ISS; ISO
- Syt10 (synaptotagmin 10): is active in, IBA | located in, ISS; ISO
- Nkd2 (NKD inhibitor of WNT signaling pathway 2): located in, IEA; ISO
- Pi4k2a (phosphatidylinositol 4-kinase type 2 alpha): located in, IDA PMID:17122963
- Rab27a (RAB27A, member RAS oncogene family): is active in, IBA | located in, ISO

Genes annotated directly: located in, ISO (17):
- Anxa13 (annexin A13)
- Anxa2 (annexin A2)
- Arf6 (ARF GTPase 6)
- Cav1 (caveolin 1)
- Ctnnb1 (catenin beta 1)
- Gnai2 (G protein subunit alpha i2)
- Lman2 (lectin, mannose-binding 2)
- Mx2 (MX dynamin like GTPase 2)
- Phb1 (prohibitin 1)
- Rab10 (RAB10, member RAS oncogene family)
- Rab11a (RAB11a, member RAS oncogene family)
- Rab1a (RAB1A, member RAS oncogene family)
- Rab5a (RAB5A, member RAS oncogene family)
- Rab5al1 (Rab5a, member RAS oncogene family-like 1)
- Rab5c (RAB5C, member RAS oncogene family)
- Rab7a (RAB7A, member RAS oncogene family)
- Rab8a (RAB8A, member RAS oncogene family)

Genes annotated directly: is active in, IBA (17):
- Sytl3 (synaptotagmin-like 3)
- Syt13 (synaptotagmin 13)
- Syt3 (synaptotagmin 3)
- Syt2 (synaptotagmin 2)
- Sytl1 (synaptotagmin-like 1)
- Syt1 (synaptotagmin 1)
- Sytl4 (synaptotagmin-like 4)
- Syt6 (synaptotagmin 6)
- Rab27b (RAB27B, member RAS oncogene family)
- Syt17 (synaptotagmin 17)
- Syt11 (synaptotagmin 11)
- Syt12 (synaptotagmin 12)
- Syt8 (synaptotagmin 8)
- Syt9 (synaptotagmin 9)
- Sytl5 (synaptotagmin-like 5)
- Syt15 (synaptotagmin 15)
- Syt5 (synaptotagmin 5)

Identifier: GO:0070382
Synonyms: exocytic constitutive secretory pathway transport vesicle; exocytotic vesicle
Parent terms: is a transport vesicle; is a secretory vesicle
Child terms with annotated genes: synaptic vesicle (330); endosome to plasma membrane transport vesicle (3); exocytic vesicle membrane (189)
